# Syt15

Organism: Mus musculus
Source: miEAA, miRTarBase mature

microRNAs (23):
mmu-miR-292a-5p mmu-miR-466l-5p mmu-miR-466i-5p mmu-miR-298-5p mmu-miR-3074-2-3p mmu-miR-1933-3p mmu-miR-3089-5p mmu-miR-804 mmu-miR-466d-5p mmu-miR-495-3p mmu-miR-466k mmu-miR-290a-5p mmu-miR-1195 mmu-miR-339-5p mmu-miR-10a-5p mmu-miR-706 mmu-miR-5135 mmu-miR-709 mmu-miR-466h-3p mmu-miR-10b-5p mmu-miR-1199-5p mmu-miR-1192 mmu-miR-3082-5p
